Compounds and their targets, DGIdb
Organism: Homo sapiens

COMPOUND 17C [PMID: 25497965]: BRS3 (agonist; GuideToPharmacology)
PHENYLACETYL-ALA,DTRP-PHENTHYLAMIDE: BRS3 (agonist; GuideToPharmacology)
[D-TYR6,APA-4CL11,PHE13,NLE14]BOMBESIN-(6-14): BRS3 (agonist; GuideToPharmacology)
[D-TYR6,(R)-APA11,PHE13,NLE14]BOMBESIN-(6-14): BRS3 (agonist; GuideToPharmacology)
COMPOUND 22E [PMID: 20167483]: BRS3 (agonist; GuideToPharmacology)
MK-7725: BRS3 (agonist; GuideToPharmacology)
COMPOUND 21B [PMID: 12723954]: BRS3 (agonist; GuideToPharmacology)
COMPOUND A [PMID: 28324017]: BRS3 (agonist; GuideToPharmacology)
BAG-1: BRS3 (agonist; GuideToPharmacology)
NMU (104-114): BRS3 (agonist; GuideToPharmacology)
AC-PHE-TRP-ALA-HIS(τBZL)-NIP-GLY-ARG-NH2: BRS3 (agonist; GuideToPharmacology)
BAG-2: BRS3 (agonist; GuideToPharmacology)
[125I][D-TYR6,β-ALA11,PHE13,NLE14]BOMBESIN-(6-14): BRS3 (agonist; GuideToPharmacology)
COMPOUND 9F [PMID: 24412111]: BRS3 (agonist; GuideToPharmacology)
[D-PHE6,β-ALA11,PHE13,NLE14]BOMBESIN-(6-14): BRS3 (agonist; GuideToPharmacology); GRPR (agonist; GuideToPharmacology); NMBR (agonist; GuideToPharmacology)
[125I]BANTAG-1: BRS3 (inhibitor; GuideToPharmacology)
ML-18: BRS3 (inhibitor; GuideToPharmacology)
D-NAL-CYS-TYR-D-TRP-LYS-VAL-CYS-NAL-NH2: BRS3 (inhibitor; GuideToPharmacology); NMBR (inhibitor; GuideToPharmacology); GRPR (inhibitor; GuideToPharmacology)
[131I]-Metuximab injection: BSG (TTD)
MEPLAZUMAB: BSG (antibody; GuideToPharmacology)
ZIRALIMUMAB: BSG (inhibitor; ChEMBL)
GAVILIMOMAB: BSG (other/unknown; ChEMBL, TTD)
BGB-3113: BTK (TTD)
PCI-45292: BTK (TTD)
Ibrutinib companion diagnostic: BTK (TTD)
Pyrrolo[2,3-d]pyrimidine derivative 13: BTK (TTD)
Pyrrolo[2,3-d]pyrimidine derivative 19: BTK (TTD)
Pyrrolo[2,3-d]pyrimidine derivative 21: BTK (TTD)
Pyrrolo[2,3-d]pyrimidine derivative 23: BTK (TTD)
Pyrrolo[2,3-d]pyrimidine derivative 25: BTK (TTD)
Pyrrolo[2,3-d]pyrimidine derivative 30: BTK (TTD)
Pyrrolo[2,3-d]pyrimidine derivative 22: BTK (TTD)
Pyrrolo[2,3-d]pyrimidine derivative 26: BTK (TTD)
Pyrrolo[2,3-d]pyrimidine derivative 29: BTK (TTD)
Pyrrolo[2,3-d]pyrimidine derivative 32: BTK (TTD)
BTK INHIBITOR DTRMWXHS-12: BTK (TTD)
Pyrrolo[2,3-d]pyrimidine derivative 16: BTK (TTD)
Pyrrolo[2,3-d]pyrimidine derivative 17: BTK (TTD)
Pyrrolo[2,3-d]pyrimidine derivative 18: BTK (TTD)
Pyrrolo[2,3-d]pyrimidine derivative 31: BTK (TTD)
